Pathway: BIOCARTA_AMAN_PATHWAY
Species: Rattus norvegicus
Database: MSigDB C2, Enrichment Map gene sets
Note: members projected from human orthologs

Genes (12):
- B3galt1 (Beta-1,3-galactosyltransferase 1)
- B3galt2 (Beta-1,3-galactosyltransferase 2)
- Fut4 (fucosyltransferase 4)
- Fut7 (fucosyltransferase 7)
- Fut9 (fucosyltransferase 9)
- Man1a1 (mannosidase, alpha, class 1A, member 1)
- Man1a2 (mannosidase, alpha, class 1A, member 2)
- Man1c1 (mannosidase, alpha, class 1C, member 1)
- Man2a2 (mannosidase, alpha, class 2A, member 2)
- Man2b1 (mannosidase, alpha, class 2B, member 1)
- Man2c1 (mannosidase, alpha, class 2C, member 1)
- St3gal4 (ST3 beta-galactoside alpha-2,3-sialyltransferase 4)
